HOXC12 (homeobox C12)
Homo sapiens, ChEA3 tissue library, endocrine glands

Content: genes co-expressed with the factor in samples of this tissue

Co-expressed genes (300):
RP11-109N23.5, RP11-90P5.1, RP11-633G11.1, COQ10BP2, POLR2CP1, CTBP2P8, RP11-451F14.1, H1-4, PDHA1P1, RP11-447G11.1, RP11-72K17.1, HNRNPA1P68, TYRO3P, CBX5P1, ZNF805, RP4-814D15.1, AC002075.3, GTF2IP6, RP11-406H23.5, TATDN1P1, TMPRSS15, RP11-393I2.2, RBM48P1, RP11-59E19.3, RAD17P2,
RNGTTP1, RP11-170L3.4, RP11-123C21.3, RP11-18B3.2, RBM15, WFDC10A, MTND4P15, RP11-224O19.4, CH17-39B16.2, AHR, FERP1, COX6A1P2, RP11-123N4.4, DSCR4, POU5F1P5, RPS20P15, RP11-59H7.1, LIN7C, MAGEA3, EPHA5, RP11-529H22.1, H4C14, RP11-673D15.9, POLHP1, RP1-224A6.8,
RP11-235P11.1, CBX3P5, BNIP3P8, RP11-144H23.2, MAPK6P3, AC138623.1, RLIM, RP11-272L13.4, ZMYND19P1, H2AC18, RP11-346C16.1, AC012497.2, H2AC16, NF1P11, ZBED6, CKS1BP3, RP11-95I19.2, HMGB1P14, RP11-107K17.2, MARK2P8, CLDND1, DYRK3, H2BP1, MTCO2P19, RP4-635A23.3,
RPL23AP30, RP11-575G13.2, SPMIP2, CALCR, CTD-2522E6.4, RP3-522J7.5, MTCYBP32, RPL41P2, TRIML1, HMGB1P23, CTD-2540L5.9, PTGER4, AC007279.2, CHD1, MMP16, FBXO32, KLHL11, TAF4B, RPL21P121, TRPC4, FOXD1, CRYZP1, RP1-106C24.1, RP11-268G12.2, AC005776.1,
RALGAPA1P1, DSCR8, SLC19A2, H2AC15, TAS2R18P, OCLM, MTATP6P19, OR51B3P, ATP5MFP1, H2AC20, RP11-27M5.1, BACH1, NDUFAF4P2, MAGEA2, RP11-601H16.1, PTP4A1P3, MYL6BP1, RP11-474L11.5, GEM, AC092641.2, VAPA, RP11-513D4.1, ASS1P10, GCNT7, OR4F7P,
AC068491.3, H2BC17, MAGEA1, ZSWIM6, RP11-201O14.1, H3C3, OR52E6, RNF175, ADAM20P3, PYDC2, RP11-30H9.1, RPL23AP33, H2AC11, ANO3, RP11-63K6.1, PAICSP1, AKR7A2P1, RP11-74D7.1, OR52E5, BAGE2, AC024162.2, AC133644.3, MTND4P32, RP11-225N10.3, PHB1P12,
RPL29P29, RP11-397P13.6, LCORL, RP11-544O24.2, CBL, H2AC14, H2AC7, CTC-527H23.1, OR51B8P, HNRNPA1P29, PRL, VN2R3P, RP11-160A9.3, HIF1A, COX7BP1, RPL18AP2, PTGS2, ZBTB10, MRPS18BP2, MTND5P26, SQSTM1, RP3-406C18.2, SPTLC1P1, FOXN2, SUCLA2P2,
SIRT1, LPP, AC009022.1, RP11-757C15.4, SLC39A14, RP11-665C16.1, ABHD2, SRP72P2, SAMD11P1, NPAT, SEMA3C, PWWP2A, GAD2, RP11-536L3.4, CTC-498M16.3, ADIPOR1P1, RP11-374I15.1, DUTP2, RP11-142L4.2, RP11-210K20.6, GYG1P2, ZNF460, ADAM21, ZBTB11, RP11-551G24.2,
ARL5B, MYH13, CFL1P7, HNRNPA1P49, PTAR1, RP11-77K12.1, RP11-529K1.3, RP5-966M1.4, PID1, RPSAP13, RAB8B, CTD-2269E23.2, RP11-156P1.2, CTD-3233P19.8, RPSAP35, RP11-1174L13.2, SMCR8, TSC22D2, CTA-298G8.2, KRTAP13-2, H2AC13, NUFIP2, C20orf173, RP11-116K4.1, GNA13,
KRT12, RP11-21M7.2, CTD-2008O4.1, MAGEA9B, RLF, UBE2D3P4, PPP1R3C, RPL7P21, RP11-290L1.4, GCNT1P2, H3C7, OR56B2, RELT, RP5-1049G16.4, OR8G3, CTAGE14P, ELL, TET1P1, OR8G5, AC007919.18, NOCT, VMA21, H2BC9, HNRNPA3P9, NUP58,
MAGEA12, MRPL49P2, CELF1, MID1, OR8F1P, RP11-272L13.2, RP11-592P9.3, NDUFB8P1, MAGEC2, OR8A1, KRASP1, RPL7AP65, BTF3L4P1, TPMTP2, H4C4, RASAL2, KRTAP19-1, YRDCP1, TPRKBP2, TAS2R50, AC104389.31, RP5-967N21.7, LRRC8E, KRT18P7, ZNF695,
RPS12P31, MKLN1, RASSF8, RP11-812I20.2, CYCSP4, GVINP2, RP11-335E8.1, ZNF670, CCNT1, EREG, PCDH10, RP11-638L3.4, IQCJ-SCHIP1, MED15P6, RFPL4AP3, MAGEA6, ZNF878, FTH1P15, RP3-407E4.4, SNAPC1, OTOGL, IRGQ, RP11-456A14.1, ZNF121, RP11-959I15.1
